Organism: Homo sapiens
Source: ChEA3 tissue library, other lower GI
Content: genes co-expressed with the factor in samples of this tissue

Co-expressed genes (300):
ZNF549 ZNF141 CREB1 ARIH1 RBM12B RNF217 UBE3A RICTOR CCSAP LRIG2 ZNF28 HYCC2 INO80D ZNF484 ZNF229 GNAI3 GPATCH2L ZNF780B LCOR BCLAF3 ZNF772 TRPM7 NAB1 ZNF33B ZNF12
RGPD8 PEX1 ARHGAP42 DNAJB14 RLF SENP6 LCORL STXBP4 CTDSPL2 ZBTB44 KLHL15 MOB1A ZNF644 TBC1D12 ZNF33A ZBTB37 KLHL8 PUS7L ZNF417 ZNF808 ATP7A MORC3 UHRF2 NSD3 EPB41L5
GPR63 PHF20L1 ACVR2B ROCK1 GNB4 DPY19L4 CSNK1A1 ALG10B BRWD3 UBA6 SNX13 TMOD3 BRWD1 BRAF PGAP1 RGPD6 ARL5B ARHGAP5 USP33 TTBK2 LNPEP RPS6KB1 ZNF587B BMPR1A ZNF197
PPP1R12A TSC22D2 TBL1XR1 PAXBP1 CHD1 STXBP5 ACVR2A ZZZ3 NHLRC2 MED13 PHC3 ARK2N RC3H1 ZDHHC21 SMAD2 MKLN1 ZNF184 ZNF518B DENND6A RMP64 PTBP2 CAND1 LIN54 WAPL ATF7IP
TAOK1 SPAG9 RNF2 PPIP5K2 N4BP2 SCAF11 ZNF841 PIK3CA TMF1 OPA1 MFAP3 DCUN1D1 VPS50 ACAP2 PPP6R3 WDR7 ZNF256 SP4 PIK3C3 STAG2 USP6NL POU2F1 ZNF148 PAPOLG RMDN2
ZDHHC20 ZFAND4 SLC35F5 RO60 ZNF699 STRN ZDBF2 ZIK1 RB1CC1 PTAR1 CNOT6L MIB1 SMCHD1 ZNF845 ZNF678 HYCC1 RP11-1023L17.1 SDE2 PTPDC1 ZNF17 ZSCAN12 ZNF322 KANSL1L PKN2 CCNT2
HCFC2 PARP8 MIER3 MAP3K2 PGGT1B LTN1 ZNF780A TOPBP1 DOP1A SMAD4 G2E3 FBXW11 APAF1 SPAST RBL1 PTPN4 ZNF638 KLHL28 NAA25 RIF1 PIAS2 CH17-64J14.4 REST WDR89 RLIM
SMAD5 ANGEL2 DMXL2 DMXL1 PHF3 ZNF776 LATS1 CAPN7 GABPA ZNF451 ZNF441 ZNF260 ZNF43 TOGARAM1 C9orf72 BACH2 HAUS6 ZNF736 PDK1 GRPEL2 SMURF2 RBM15 IFT70A CCDC88A PANK3
USP37 ZNF112 ITCH MBNL3 JMJD1C GOLM2 ZNF207 MRPL42 SAMTOR LEMD3 TRIM33 CYSLTR2 ZNF420 CLASP2 HNRNPU CYLD FEM1B RP11-536C10.3 UBR3 CHML PEX13 SMARCAD1 CTD-2245F17.3 ZNF180 CNEP1R1
PIK3C2A CASD1 N4BP2L2 YOD1 ATAD2B RAB11FIP2 MAP4K5 RAP2A XPO4 EPC2 OBI1 ARL5A OTULIN USP31 KPNA4 ZNF75D NPIPB9 KTN1 ZBTB41 SP3 AGGF1 SLC30A7 WRN ZFP1 DICER1
LIN7C CD47 ZNF292 NPM1P37 DCAF16 HTRA4 TMEM33 SNX14 ATF2 NUP107 ZNF493 PLA2R1 CHM AGPS MAP3K1 MATR3 TMTC3 TAS2R31 OTUD3 NAA30 LRRC40 PCNX4 RALGPS2 ZMYM4 SEPTIN7
PCF11 NCBP1 RFTN2 ARHGAP12 ZMYM2 ZNF354C ZYG11B INTS6L SOS2 AP5M1 WASHC4 CEP85L GPBP1 NUP58 SHLD2 MARCHF7 RBM26 TASOR SMARCA5 NRIP1 YES1 RNF169 MAP4K3 STAG1 B4GALT6

Transcription factor: ZNF548 (zinc finger protein 548)
